Gene-disease associations from all sources, text mining included, DisGeNET
Organism: Homo sapiens
Each line gives the genes, then the name.

APOA1 -> APOLIPOPROTEIN A-I (MUNSTER4) PHENOTYPE
APOA1, APOA1-AS -> APOLIPOPROTEIN A-I (NORWAY) PHENOTYPE
APOA4 -> APOLIPOPROTEIN A-IV POLYMORPHISM, APOA4*1/APOA4*2 PHENOTYPE
APOC2, APOC4-APOC2 -> APOLIPOPROTEIN C-II (AUCKLAND) PHENOTYPE
APOC2, APOC4-APOC2 -> APOLIPOPROTEIN C-II (BARI) PHENOTYPE
APOC2, APOC4-APOC2 -> APOLIPOPROTEIN C-II (PADOVA) PHENOTYPE
APOC2, APOC4-APOC2 -> APOLIPOPROTEIN C-II (PARIS) PHENOTYPE
APOC2, APOC4-APOC2 -> APOLIPOPROTEIN C-II (SAN FRANCISCO)
APOC2, APOC4-APOC2 -> APOLIPOPROTEIN C-II VARIANT PHENOTYPE
APOC3 -> APOLIPOPROTEIN C-III, NONGLYCOSYLATED PHENOTYPE
HSD11B2 -> APPARENT MINERALOCORTICOID EXCESS, MILD
APRT -> APRT deficiency, Japanese type
NRG1, ECSCR -> ARIA-H
TGFB3 -> ARRHYTHMOGENIC RIGHT VENTRICULAR DYSPLASIA 1
TGFB3, IFT43 -> ARRHYTHMOGENIC RIGHT VENTRICULAR DYSPLASIA, FAMILIAL, 1 (disorder)
DSC2 -> ARRHYTHMOGENIC RIGHT VENTRICULAR DYSPLASIA, FAMILIAL, 11, WITH MILD PALMOPLANTAR KERATODERMA AND WOOLLY HAIR
DSC2 -> ARRHYTHMOGENIC RIGHT VENTRICULAR DYSPLASIA, FAMILIAL, 11, WITH OR WITHOUT MILD PALMOPLANTAR KERATODERMA
CTNNA3 -> ARRHYTHMOGENIC RIGHT VENTRICULAR DYSPLASIA, FAMILIAL, 13
TMEM43, RPSA, SCN5A -> ARRHYTHMOGENIC RIGHT VENTRICULAR DYSPLASIA, FAMILIAL, 5 (disorder)
ENPP1 -> ARTERIAL CALCIFICATION, GENERALIZED, OF INFANCY, 1
ABCC6 -> ARTERIAL CALCIFICATION, GENERALIZED, OF INFANCY, 2
ERGIC1, LGI4, OR1J2, ZC4H2 -> ARTHROGRYPOSIS MULTIPLEX CONGENITA, NEUROGENIC TYPE (disorder)
LGI4 -> ARTHROGRYPOSIS MULTIPLEX CONGENITA, NEUROGENIC, WITH MYELIN DEFECT
PPP3CA -> ARTHROGRYPOSIS, CLEFT PALATE, CRANIOSYNOSTOSIS, AND IMPAIRED INTELLECTUAL DEVELOPMENT
FBN2, TNNI2, ECEL1 -> ARTHROGRYPOSIS, DISTAL, TYPE 10
MYBPC1, FBN2, TNNI2, ECEL1 -> ARTHROGRYPOSIS, DISTAL, TYPE 1B
FBN2, TNNI2, ECEL1 -> ARTHROGRYPOSIS, DISTAL, TYPE 4 (disorder)
PIEZO2 -> ARTHROGRYPOSIS, DISTAL, WITH IMPAIRED PROPRIOCEPTION AND TOUCH
SLC35A3 -> ARTHROGRYPOSIS, MENTAL RETARDATION, AND SEIZURES
NEK9 -> ARTHROGRYPOSIS, PERTHES DISEASE, AND UPWARD GAZE PALSY
VIPAS39 -> ARTHROGRYPOSIS, RENAL DYSFUNCTION, AND CHOLESTASIS 2
ARSA -> ARYLSULFATASE A PSEUDODEFICIENCY
ARSA -> ARYLSULFATASE A PSEUDODEFICIENCY, INTERMEDIATE
ARSA -> ARYLSULFATASE A PSEUDODEFICIENCY, SEVERE
CCN1, NTF3 -> ASD I
CCN1, NTF3 -> ASD II
ASNS -> ASPARAGINE SYNTHETASE DEFICIENCY
AGA -> ASPARTYLGLUCOSAMINURIA, FINNISH TYPE
NLGN3 -> ASPERGER SYNDROME, X-LINKED, SUSCEPTIBILITY TO, 1 (disorder)
NLGN4X -> ASPERGER SYNDROME, X-LINKED, SUSCEPTIBILITY TO, 2 (finding)
